GO term: UV-damage excision repair
Species: Bos taurus
Database: Gene Ontology annotations
Description: A DNA repair process that is initiated by an endonuclease that introduces a single-strand incision immediately 5' of a UV-induced damage site. UV-damage excision repair acts on both cyclobutane pyrimidine dimers (CPDs) and pyrimidine-pyrimidone 6-4 photoproducts (6-4PPs).
Identifier: GO:0070914
Synonyms: UV-damaged DNA endonuclease-dependent excision repair; UVDE-dependent excision repair; UVER
Parent terms: is a DNA repair; is a cellular response to UV
Child terms with annotated genes: DNA synthesis involved in UV-damage excision repair (1)
Aspect: biological process
Evidence codes: IBA biological aspect of ancestor; IEA electronic annotation

Genes annotated directly (1):
- ERCC1 (ERCC excision repair 1, endonuclease non-catalytic subunit): involved in, IBA

Genes annotated directly: involved in, IEA (6):
- CUL4B (cullin 4B)
- SIRT1 (sirtuin 1)
- DDB2 (damage specific DNA binding protein 2)
- XPC (XPC complex subunit, DNA damage recognition and repair factor)
- MC1R (melanocortin 1 receptor)
- ACTR5 (actin related protein 5)

Further genes annotated to more specific terms (1):
POLD3
